Relations of Homo sapiens STX6 in MSigDB transcription factor motif sets, through Pathway Commons

STX6 has its expression controlled by ARNT; ELK1; FOXO1; FOXO4; MAZ; MEIS1; MYC; SREBF1; STAT1; VDR.